chr1 221634786 221635080
Rattus norvegicus, miEAA, miRBase Cluster precursor

microRNAs (2):
- rno-mir-192
- rno-mir-194-2
